GadE+FliZ iModulon
Escherichia coli K-12 MG1655, iModulonDB, dataset precise815

Regulator: GadE and FliZ
Category: Membrane Homeostasis
Overlap with the known regulon: precision 67%, recall 75%
Method: independent component analysis of an RNA expression compendium
Expression variance explained: 0.11%

Member genes:
- gadC (b1492): L-glutamate:4-aminobutyrate antiporter [Amino acid transport and metabolism]
- gadB (b1493): glutamate decarboxylase B [Amino acid transport and metabolism]
- cnu (b1625): H-NS- and StpA-binding protein [Transcription]
- yhiM (b3491): inner membrane protein with a role in acid resistance [Function unknown]
- hdeB (b3509): periplasmic acid stress chaperone [Cell wall/membrane/envelope biogenesis]
- hdeA (b3510): HdeA monomer, chaperone active form [Cell wall/membrane/envelope biogenesis]
- mdtE (b3513): multidrug efflux pump membrane fusion protein MdtE [Cell wall/membrane/envelope biogenesis]
- mdtF (b3514): multidrug efflux pump RND permease MdtF [Defense mechanisms]
- gadA (b3517): glutamate decarboxylase A [Amino acid transport and metabolism]
